Set: cabin1
Organism: Homo sapiens
Source: Harmonizome dataset GeneRIF Biological Term Annotations
Set type: biological term
Association: gene-biological term associations from literature-supported statements describing functions of genes
Measurement: association by literature curation
calcineurin binding protein 1. Calcineurin plays an important role in the T-cell receptor-mediated signal transduction pathway. The protein encoded by this gene binds specifically to the activated form of calcineurin and inhibits calcineurin-mediated signal transduction. The encoded protein is found in the nucleus and contains a leucine zipper domain as well as several PEST motifs, sequences which confer targeted degradation to those proteins which contain them. Alternative splicing results in multiple transcript variants encoding two different isoforms. [provided by RefSeq, Jan 2011] (NCBI Entrez Gene Database, 23523)

Genes (12):
AKAP5, ASF1A, CABIN1, CAMK1G, HIRA, MEF2B, PPP3CA, PPP3R2, SUSD2, SUV39H1, TP53, UBN1
